Middle East respiratory syndrome-related coronavirus nsp4 protein (gene: orf1ab)
Homo sapiens, Enrichr library Virus-Host PPI P-HIPSTer 2020

Set type: human proteins that interact, or are predicted to interact, with a virus or viral protein
Resource: http://phipster.org/

Genes (17):
- ATM (ATM serine/threonine kinase)
- BRCA1 (BRCA1 DNA repair associated)
- EP300 (EP300 lysine acetyltransferase)
- GRB2 (growth factor receptor bound protein 2)
- ISG15 (ISG15 ubiquitin like modifier)
- SFN (stratifin)
- SRC (SRC proto-oncogene, non-receptor tyrosine kinase)
- STAT1 (signal transducer and activator of transcription 1)
- STAT3 (signal transducer and activator of transcription 3)
- UBA52 (ubiquitin A-52 residue ribosomal protein fusion product 1)
- UBB (ubiquitin B)
- YWHAB (tyrosine 3-monooxygenase/tryptophan 5-monooxygenase activation protein beta)
- YWHAE (tyrosine 3-monooxygenase/tryptophan 5-monooxygenase activation protein epsilon)
- YWHAG (tyrosine 3-monooxygenase/tryptophan 5-monooxygenase activation protein gamma)
- YWHAH (tyrosine 3-monooxygenase/tryptophan 5-monooxygenase activation protein eta)
- YWHAQ (tyrosine 3-monooxygenase/tryptophan 5-monooxygenase activation protein theta)
- YWHAZ (tyrosine 3-monooxygenase/tryptophan 5-monooxygenase activation protein zeta)
